1H-Pyrrole-2,5-dione, 3,4-diphenyl-
Homo sapiens, DSigDB

Evidence: Therapeutic Target Database

Inhibitor (13):
CCNB1, CCND1, CCNE1, CDK1, CDK2, CDK4, CDK6, ERBB2, KDR, PRKCA, PRKCE, PRKCG, TEK
